# PD228099

Organism: Homo sapiens
Source: Probes & Drugs

Targets (5):
- AMPC: biochemical pActivity 5.5
- CYP2C19 (cytochrome P450 family 2 subfamily C member 19): biochemical pActivity 5.0
- CYP2D6 (cytochrome P450 family 2 subfamily D member 6 (gene/pseudogene)): biochemical pActivity 5.05
- CYP3A4 (cytochrome P450 family 3 subfamily A member 4): biochemical pActivity 5.15
- GFER (growth factor, augmenter of liver regeneration): biochemical pActivity 6.4
